Organism: Homo sapiens
Source: Harmonizome dataset HuGE Navigator Gene-Phenotype Associations
Set type: phenotype
Association: gene-phenotype associations by automated GWAS curation
Measurement: genetic association by text-mining

Genes (66):
LIN28A, IL2RB, IL6, PPARA, TNF, IL12RB1, CSF2, XRCC6, TNFRSF1A, PPARD, TNFRSF10A, IL1A, RAD51, NFKBIA, XRCC3, XRCC1, CXCL8, IL1B, FEN1, GSTP1, IL4R, PTGS2, IL10, XRCC5, MDM2,
NOS3, IFNG, CXCR1, VEGFA, TNFAIP1, NEIL1, NOS2, TP53, IL12B, LTA, TGFB1, IL13, CCL2, IFNAR2, SOD2, XRCC2, EGFR, IL16, IL4, LIN28B, IL10RA, ANKRD62P1-PARP4P3, TNFRSF1B, LIG4, IL10RB,
MTRR, APEX1, HSPB1, IL1R1, OGG1, IL5RA, IL2, IFNAR1, CENPE, TXNRD2, PPARG, ATM, MIF, MTHFR, NBN, IL6R

Gene set: Radiation Pneumonitis
